Flat Occiput
Homo sapiens, Harmonizome dataset DisGeNET Gene-Phenotype Associations

Reduced convexity of the occiput (posterior part of skull). (Human Phenotype Ontology, HP_0005469)

Link: https://www.disgenet.org/browser/0/1/0/C1837402
Set type: phenotype
Association: gene-phenotype associations curated from genetic association studies
Measurement: genetic association by data aggregation from genome-wide association and other genetic association studies

Genes (45):
ADSL AMER1 CNTNAP2 COL1A1 CYP27B1 CYP2R1 DPM1 EHMT1 ERF FGFR2 HUWE1 INPPL1 KIF11 LEMD3 MAN1B1 MAN2B1 MCTP2 NRXN1 OCRL OTUD6B PEX1 PEX10 PEX11B PEX12 PEX13
PEX14 PEX16 PEX19 PEX2 PEX26 PEX3 PEX5 PEX6 PTCH1 RPS23 SH3PXD2B SLC34A3 SLC35A1 TMEM70 TUBB3 UBE3A UBE3B UNC80 VDR WDR73
